abnormal third pharyngeal arch morphology
Mus musculus, Mouse Genome Informatics, Mammalian Phenotype annotations of single-gene genotypes

any structural anomaly of the third arch which contributes to the development of the hyoid bone, stylopharyngeus muscle, inferior parathyroid gland, and thymus

Identifier: MP:0006339
Synonyms: abnormal third branchial arch morphology
Parent terms: is a abnormal pharyngeal arch morphology
Child terms with annotated genes: abnormal third pharyngeal arch artery morphology (13); absent third pharyngeal arch (9)

Genes whose perturbation gives this phenotype (6):
- Ripply3 (ripply transcriptional repressor 3): Ripply3<tm1Sjt>/Ripply3<tm1Sjt> PMID:21177346
- Rdh10 (retinol dehydrogenase 10 (all-trans)): Rdh10<trex>/Rdh10<trex> PMID:21305688; Rdh10<trex>/Rdh10<trex> PMID:22319578
- Prdm1 (PR domain containing 1, with ZNF domain): Prdm1<tm1Rob>/Prdm1<tm1Rob> PMID:15750184; Prdm1<tm2Rob>/Prdm1<tm2Rob> PMID:15750184
- Gcm2 (glial cells missing homolog 2): Gcm2<tm1Kry>/Gcm2<tm1Kry> PMID:17382312
- Ccm2 (cerebral cavernous malformation 2): Ccm2<tm1.1Kwhi>/Ccm2<tm1.1Kwhi> PMID:19151728
- Tbx1 (T-box 1): Tbx1<tm1Pa>/Tbx1<tm1Pa> PMID:11242110; Tbx1<tm1Bld>/Tbx1<tm5Bld> PMID:16914493

Further genes annotated to more specific terms (14):
- Aldh1a2 (aldehyde dehydrogenase family 1, subfamily A2)
- Ece1 (endothelin converting enzyme 1)
- Ednra (endothelin receptor type A)
- Fgf8 (fibroblast growth factor 8)
- Foxc2 (forkhead box C2)
- Hif1a (hypoxia inducible factor 1, alpha subunit)
- Kdr (kinase insert domain protein receptor)
- Med12 (mediator complex subunit 12)
- Mrtfb (myocardin related transcription factor B)
- Nrp1 (neuropilin 1)
- pal
- Pax9 (paired box 9)
- Ptch1 (patched 1)
- Vegfa (vascular endothelial growth factor A)
